# HP_ABNORMAL_VENA_CAVA_MORPHOLOGY

Organism: Homo sapiens
Source: MSigDB 2026.2.Hs, Human Phenotype Ontology

Abnormal vena cava morphology. An abnormality of the structure of the veins that return deoxygenated blood from the body into the heart, i.e., the superior vena cava and the inferior vena cava. []

Members (98):
- ACVR2B (activin A receptor type 2B)
- ADH5 (alcohol dehydrogenase 5 (class III), chi polypeptide)
- ALPK3 (alpha kinase 3)
- ATN1 (atrophin 1)
- BAP1 (BRCA1 associated deubiquitinase 1)
- BRWD1 (bromodomain and WD repeat domain containing 1)
- CCDC39 (coiled-coil domain 39 molecular ruler complex subunit)
- CCDC40 (coiled-coil domain 40 molecular ruler complex subunit)
- CCNO (cyclin O)
- CFAP221 (cilia and flagella associated protein 221)
- CFAP298 (cilia and flagella associated protein 298)
- CFAP300 (cilia and flagella associated protein 300)
- CFAP74 (cilia and flagella associated protein 74)
- CFC1 (cryptic, EGF-CFC family member 1)
- CIROP (ciliated left-right organizer metallopeptidase)
- CIROZ (ciliated left-right organizer protein containing ZP-N domains)
- CLXN (calaxin)
- CREBBP (CREB binding lysine acetyltransferase)
- CWC27 (CWC27 spliceosome associated cyclophilin)
- DAW1 (dynein assembly factor with WD repeats 1)
- DNAAF1 (dynein axonemal assembly factor 1)
- DNAAF11 (dynein axonemal assembly factor 11)
- DNAAF19 (dynein axonemal assembly factor 19)
- DNAAF2 (dynein axonemal assembly factor 2)
- DNAAF3 (dynein axonemal assembly factor 3)
- DNAAF4 (dynein axonemal assembly factor 4)
- DNAAF5 (dynein axonemal assembly factor 5)
- DNAAF6 (dynein axonemal assembly factor 6)
- DNAH1 (dynein axonemal heavy chain 1)
- DNAH11 (dynein axonemal heavy chain 11)
- DNAH5 (dynein axonemal heavy chain 5)
- DNAH7 (dynein axonemal heavy chain 7)
- DNAH9 (dynein axonemal heavy chain 9)
- DNAI1 (dynein axonemal intermediate chain 1)
- DNAI2 (dynein axonemal intermediate chain 2)
- DNAJB13 (DnaJ heat shock protein family (Hsp40) member B13)
- DNAL1 (dynein axonemal light chain 1)
- DOT1L (DOT1 like histone lysine methyltransferase)
- DRC1 (dynein regulatory complex subunit 1)
- DRC2 (dynein regulatory complex subunit 2)
- DRC4 (dynein regulatory complex subunit 4)
- EP300 (EP300 lysine acetyltransferase)
- ERCC8 (ERCC excision repair 8, CSA ubiquitin ligase complex subunit)
- FADD (Fas associated via death domain)
- FOXF1 (forkhead box F1)
- FOXJ1 (forkhead box J1)
- GAS2L2 (growth arrest specific 2 like 2)
- GNB2 (G protein subunit beta 2)
- HYAL2 (hyaluronidase 2)
- HYDIN (HYDIN axonemal central pair apparatus protein)
- KDM3B (lysine demethylase 3B)
- KDM6B (lysine demethylase 6B)
- LRPPRC (leucine rich pentatricopeptide repeat containing)
- LRRC56 (leucine rich repeat containing 56)
- MCIDAS (multiciliate differentiation and DNA synthesis associated cell cycle protein)
- MED25 (mediator complex subunit 25)
- MID1 (midline 1)
- MMP21 (matrix metallopeptidase 21)
- NCAPG2 (non-SMC condensin II complex subunit G2)
- NEK10 (NIMA related kinase 10)
- NME5 (NME/NM23 family member 5)
- NME8 (NME/NM23 family member 8)
- ODAD1 (outer dynein arm docking complex subunit 1)
- ODAD2 (outer dynein arm docking complex subunit 2)
- ODAD3 (outer dynein arm docking complex subunit 3)
- ODAD4 (outer dynein arm docking complex subunit 4)
- OFD1 (OFD1 centriole and centriolar satellite protein)
- PLXND1 (plexin D1)
- PRKACB (protein kinase cAMP-activated catalytic subunit beta)
- PRKCD (protein kinase C delta)
- RAI1 (retinoic acid induced 1)
- RBM10 (RNA binding motif protein 10)
- RNU5B-1 (RNA, U5B small nuclear 1)
- RPGR (retinitis pigmentosa GTPase regulator)
- RSPH1 (radial spoke head component 1)
- RSPH3 (radial spoke head 3)
- RSPH4A (radial spoke head component 4A)
- RSPH9 (radial spoke head component 9)
- SLC29A3 (solute carrier family 29 member 3)
- SMAD2 (SMAD family member 2)
- SMG8 (SMG8 nonsense mediated mRNA decay factor)
- SMOC1 (SPARC related modular calcium binding 1)
- SOX17 (SRY-box transcription factor 17)
- SPAG1 (sperm associated antigen 1)
- SPEF2 (sperm flagellar and cilia associated 2)
- SRCAP (Snf2 related CREBBP activator protein)
- STK36 (serine/threonine kinase 36)
- TBX5 (T-box transcription factor 5)
- TM2D3 (TM2 domain containing 3)
- TMEM260 (transmembrane protein 260)
- TTC12 (tetratricopeptide repeat domain 12)
- UBE2A (ubiquitin conjugating enzyme E2 A)
- UGGT1 (UDP-glucose glycoprotein glucosyltransferase 1)
- UQCRFS1 (ubiquinol-cytochrome c reductase, Rieske iron-sulfur polypeptide 1)
- WT1 (WT1 transcription factor)
- ZIC3 (Zic family zinc finger 3)
- ZMYND10 (zinc finger MYND-type containing 10)
- ZNF699 (zinc finger protein 699)

Exact source: HP:0005345
